HOXC-AS1 (HOXC cluster antisense RNA 1)
Homo sapiens, LncTarD

Positively regulated targets (1):
- MYC (MYC proto-oncogene, bHLH transcription factor): Gastric cancer, ceRNA(miR-590-3p), cell growth(+);cell metastasis(+); PMID 31870402
